Organism: Mus musculus
Source: miEAA, GO Annotations indirect mature

microRNAs (10):
mmu-miR-15a-5p, mmu-miR-19b-3p, mmu-miR-340-5p, mmu-miR-342-3p, mmu-miR-344d-3p, mmu-miR-344e-3p, mmu-miR-34b-5p, mmu-miR-377-3p, mmu-miR-410-3p, mmu-miR-466l-3p

microRNA set: insulin-like growth factor binary complex (GO:0042568)
